# VAX1

Organism: Homo sapiens
Source: Harmonizome dataset JASPAR Predicted Human Transcription Factor Targets 2025
Set type: transcription factor
Association: target gene-transcription factor associations predicted using known transcription factor binding site motifs
Measurement: association by computational motif search

Genes (1899):
AKAP17A, H4C15, H3C7, DDI2, GYPE, SLCO1B1, OR4K17, PP2D1, VPS72, TAAR8, FCER1A, SLC25A46, OR2L3, SSU72L6, COL28A1, AKR1C1, OPN1MW3, ZC3HAV1, COPS2, OR8H2, ASMT, ITGA10, FGF12, OR8U1, SLCO1B3,
CPNE2, MSR1, LRRC70, PCDHA4, ADGRL2, OR4Q3, OR4N5, ITFG1, UBE2E3, HTR3E, API5, OR10K1, LIPI, MEF2C, GMNC, ZFHX4, WDR76, MFAP1, TPBG, CD200R1, PCDHA5, NOX3, CHIC1, FABP9, CENPF,
TRIM22, ANO3, SPTA1, SSU72L5, ALG13, DMAC1, FTCDNL1, SLC26A3, OR51L1, OR2G6, H2BC4, CUBN, CHGA, ACSS3, DSG1, SSU72L3, DLC1, SPINT4, PNKD, DOT1L, PDK4, ETFRF1, DNAI7, OR2L5, GOLGA8N,
ZMPSTE24, TRPM8, SMARCAD1, MRPL48, SLC5A12, CTIF, SAMD9L, ABCB1, MACC1, DUXB, OR5L2, BUB1B-PAK6, FOXC2, OR10K2, LYG2, CANT1, GABRA1, EVI5, CCDC172, OR8S1, CXXC4, VHL, KIF2B, TUSC3, DEFB112,
OR4A47, CREB5, IDO2, RRH, GABRG2, ZNF519, GYS2, OR9G9, PM20D1, OR10G8, OR4K14, VN1R5, ZNF117, ERV3-1, OR4D10, DSCAM, GIMD1, OR5AR1, RGS1, FPR1, CHMP7, KIAA0408, PMEL, CCDC152, HEY2,
ARTN, CFHR3, GSPT2, OR56B2, LURAP1L, TAS2R10, TEK, GALNT5, ANGPTL3, GLIS3, POLR3F, CPHXL, OR2B6, OR5I1, DMXL1, OR52J3, COPS3, DDX60L, ZBED1, FGB, ARHGEF26, SAMD9, CA1, BDNF, TRIM49D2,
PSMA7, GYPB, ANO5, OMD, OR6C6, OR2J3, PTPRC, DPPA3, OR2J2, CST8, RFPL4AL1, RFPL4A, SCO1, SLC15A5, GPR141, GOLGA8T, DTHD1, FANCC, HECA, KLB, CDKL4, ASB11, RRAGB, OR1C1, RBM33-DT,
PTPRQ, DEFB130A, DLX1, COL14A1, ENTHD1, CMKLR2, ZFAND2B, OR4K2, UBN2, ASB14, C6orf89, OR4K5, ZNF267, LRRN3, PCDHA10, SMTN, MAPRE2, OR2L2, DEFB114, RNASEL, RASSF6, BRD3OS, METTL2B, OR6K3, OR7A5,
OR7C1, ANKUB1, TRIM64, SNRPN, OR2L13, GABRG1, OTOL1, DEFB107B, AMTN, PEX7, CYLC2, GPA33, GSTA5, PDE8B, TRAFD1, SLC13A1, KRT23, GRID2, TRPA1, IMPG2, JHY, PAPOLG, TRIM6-TRIM34, OR8K1, DUSP28,
PNN, PITRM1, SRI, DEFB130B, SFTA2, SEMA6A, OOSP1, OR9K2, ETFBKMT, FMO4, HECTD2, OSTN, PM20D2, MMP12, GNG11, LPAR4, IL31RA, PCDHGB3, PLN, TCERG1, CD163, SNX12, DORIP1, FAM240B, DBR1,
KLRC2, DDR2, UFM1, IMPG1, KLRC1, OR4Q2, SLC19A1, DMAP1, FCRLB, RNASE9, CRB1, OR1Q1, SCAF1, NAALAD2, IQCJ, TCEANC, FCRL5, GNAO1, ZFP37, OR13A1, OR4P4, OR11H7, IFNG, CYLC1, PIK3C2G,
CCDC54, MYH10, DKK2, RNF7, GPHRA, APOH, PRPSAP2, TTC39C, GDPD4, TRIM48, ADAM20, FETUB, EYS, PCDHB11, OR10AG1, THEMIS, ZNF681, DAND5, FUNDC2, PRRG4, BARHL1, SUGCT, ASB15, HYAL4, OR2H2,
FAR1, PRR23D2, WFDC11, BMX, TMPRSS15, SELENOI, SLITRK6, OR10G9, RAG2, RNLS, ZNF670, LRRC69, CTLA4, KLHL8, PFKM, VWC2L, COL5A2, TAFA4, IGSF5, MECP2, PCDHA6, ABCA10, RIMBP2, OR52E4, GJA9,
ADAM28, DNAJB4, SCN3A, OR6C65, LECT2, KCNJ16, CPA6, OR2A14, GNAT3, RHOF, PPP1R36, SRSF8, KLRF1, HADHB, ZNF596, PDS5B, CDK7, MTMR1, AGXT, TMPRSS11F, ICE1, DNAJC12, PRR20E, SPRYD4, CACNG8,
TRIP4, PCLAF, GRIA1, RIPOR1, TAAR9, MIPEP, OR8H3, IFNAR1, SCYL2, GOLGA8H, GOLGA8J, ETNK1, OR4F17, NIPSNAP3A, FAABTP, OR7C2, OR5L1, CLPSL1, GOLGA1, ZRANB1, FNDC7, FYCO1, TNFRSF11B, MPV17L, CNTNAP2,
UBA3, CPA5, KRT222, ABCB5, CSN1S1, TSPAN19, LRRIQ1, OR4C6, TMEM63B, NDEL1, ZNF536, TMEM225B, MAPK6, TRAPPC3L, SPRY1, KLHL41, VANGL2, FAM47E-STBD1, GHRHR, OR10G7, BMPER, CR1, OR14J1, CMC2, LDHD,
TTC36, GIMAP2, OR5H6, PRXL2A, WWTR1, EHF, POLR1B, MRNIP, CLCN5, MS4A1, NDNF, SMR3A, CASP10, SLC38A1, DEFB119, LEKR1, OCLN, XPOT, RNF222, ADAD1, MFN1, GFRA1, CD200R1L, ALG10B, PRR27,
OPN5, ADAMTS13, SPDYE8, PAMR1, KRTAP6-2, VSIG2, GULP1, STARD3NL, NDUFA8, HLA-DQB2, NKAPL, COL4A6, COL4A5, CLDN12, CRYAB, OR4L1, ARHGEF10L, ALMS1, PCDHGA3, STRADB, AGR2, PRRX1, ZEB2, PMF1-BGLAP, TMPRSS11D,
NME9, GTPBP8, EPHX4, AGPAT5, SLITRK4, METTL2A, REPIN1, ZIM3, FGL1, IL15, TMEM202, ASPN, TNKS, DEFB103B, STEAP2, CFAP73, GPR87, NPIPB6, KCNJ2, NKAPD1, ZBBX, CLCN3, SPINK13, CYLD, CRISP2,
HESX1, CLDN14, FUT2, CRYBG1, OR5V1, OR2G3, CLEC7A, MYH15, OR2D3, SEMA3C, LHX8, ADH7, REXO2, ZBED3, RARS2, ORC3, BRINP2, ELMOD1, ERMP1, CATSPERB, MUC15, SGK3, ATP13A5, PLEKHG7, SDC2,
TMEM252, USP30, S100G, BMP10, NFATC4, CDC73, CTSS, TLR10, ZKSCAN3, BCAS2, MSGN1, ESM1, ATP12A, CLEC2D, MBNL1, MYPN, GANC, FLG2, ACAD10, GRWD1, IL17RD, STS, SLC16A9, IFI44L, TAS2R9,
STAP1, HEPACAM2, PLGLB2, PXYLP1, PKIB, SERINC1, VIM, KRT24, IL18, TIPARP, SLC9A4, HTR3B, RRN3, RXFP2, SMCO3, FAM221A, MTG1, CTAGE8, FBXO38, GPRC6A, TDP1, SERTAD4, HGD, RALGPS2, RAPGEF3,
AP4M1, PCDHGA10, PFDN4, IL38, GNE, FOSB, ARSF, OR2A1, CTR9, OR10R2, NR2F2, MYO16, ALG14, AKAP6, OR52N5, SNRNP48, SYT1, MMP26, FOXN3, GPR15, CACYBP, ANKRD30B, AASDHPPT, ATG5, DLAT,
HFE, TNPO1, KRTAP20-4, ERVV-1, SEMA3A, FPGT-TNNI3K, NOX4, TRIM51, ECM2, LRRD1, ODAPH, CDC42EP3, OR51T1, PROC, ZNF784, TM4SF4, GCM1, CD163L1, CFHR4, SLC11A2, TCIM, PGC, IFT54, MPP2, POLR3B,
KRTAP21-2, OR4S2, TMPRSS11A, PRKG1, KDM4F, NDST4, U2SURP, SEC24C, CTNNB1, TECRL, EPYC, ANGPTL1, HSD3B2, MALRD1, OR4N4C, ZNF664, UGT1A3, TMLHE, TOGARAM2, MPZL3, SPATA9, OR5AL1, EMB, MGA, DCAF8L2,
SNTG1, OR4C15, RGS18, EIF4EBP2, OR1A2, MIX23, ASDURF, LIMK2, TRIM39, IGSF23, BCS1L, OR52A1, TAX1BP1, TAS2R39, CTXN3, ARL13A, ASCL3, IL20RB, MYH4, BCO2, OR52E1, OR5D18, DCTN6, FMN2, NUDT4B,
MSS51, SLC35B1, IBSP, CAPSL, PRAMEF7, OR4D1, CWC22, CEP44, ATXN7L3B, KRTAP4-9, LOC100996750, OR5B2, PCCB, PLGLB1, FHL5, TRIM43, SPATA18, NF1, GADD45A, DPY19L4, CWC27, VWA2, PLPPR5, KRTAP2-3, NOX5,
OR4N4, EED, OTX2, RNFT1, CLDN10, PTRH2, GDF10, PCNX4, H2AC11, INPP4A, LARP1B, HSD17B12, PIK3C3, CYTIP, NEUROD4, COQ10B, DEFB105A, SYNGAP1, ADGB, RAB11A, PREX2, NME5, IL23R, GCG, SOSTDC1,
TSPAN6, KRTAP7-1, KRTAP4-8, KRTAP10-11, COMMD3-BMI1, COMMD3, FKTN, BABAM2, KCTD4, OR52B6, TMEM218, UMPS, TFEC, MAGED4, AKR1E2, CPHXL2, MGME1, HSD17B2, TYRO3, TCHHL1, RHAG, ABCA6, ARHGEF9, EBLN2, BTNL2,
TMED7-TICAM2, G6PC2, HAO1, FANCB, MOSPD2, UGT2A1, TM9SF4, SOCS4, PRAMEF12, P2RY12, IL36RN, SNX7, FANCM, SPX, ZNF705G, ST8SIA5, LCOR, SPATA31D4, SPATA31D3, KLRC4-KLRK1, LMO2, EPGN, GLRX, CCR2, DYRK1A,
VCX3B, MNDA, C3AR1, GLCCI1, EXOSC10, NGLY1, TNFSF15, NNT, LRRC9, RNF146, THBS2, CNGB3, GSX2, TARP, TCEAL4, SRPK2, TRIM74, LAMP5, TMPRSS4, PAK4, CYP3A5, GDAP1, FAM3C, COL6A5, SP5,
FZD6, TMPRSS11B, AICDA, OR4E2, SPRR2E, GAGE12B, ALDH3B2, SPATS1, RSRC1, DRAXIN, THSD7A, OTOR, COL4A4, POU2AF2, DEFB134, SLC9B2, OOSP4A, SMG6, SRR, FAM47C, VCAM1, ERVV-2, ITGA4, DEFB132, ERICH2,
RPL21, CXCL9, IGSF9, IFNW1, IRF1, DNAJC15, TMEM52B, PLAAT4, SLC39A12, DDIAS, ZPBP, ZC3HC1, ZSCAN5C, OR4C16, RAB37, CRADD, CADPS2, GLIPR1L2, APOBEC1, SPINK1, OR14L1, PHF3, CDC14A, DHRSX, SCPPPQ1,
MPHOSPH8, IL18RAP, STX19, ACSF3, ZMAT4, GJE1, CLEC17A, L3MBTL1, FAM240A, CHCHD2, ASB4, UNCX, FRMPD4, OR6Y1, CAPN7, DENND1C, STAM, SULT1E1, NPVF, GJA8, PITX2, GRAMD2B, DHRS7C, SERF1A, SERF1B,
TPX2, GSTA1, TBR1, MINDY2, MSL3B, OR5D3, LUZP2, DUSP12, CASQ1, APBB1IP, IMMP1L, PTP4A1, CRNKL1, BLID, CASP1, LCE1F, LYRM7, TMEM178A, EDA, SERPINC1, FAM216B, OR5T3, TBL1X, SLC38A9, ILDR2,
CCNJ, MAEL, MMP10, DHRS9, FABP2, OR4N2, SIN3A, PCDHGA7, RYR1, BCAS4, NUP133, GTPBP1, NEO1, ZNF195, ITGAV, OR2AP1, CR2, ZNF124, OR9I1, PCGF6, APOOL, DNM3, ZNF304, EVI2B, GFRAL,
UBQLNL, MORF4L2, AK5, HJV, SPATA31F1, NFKBIZ, GFM2, NSA2, DSPP, FAM216A, PCDHB14, NMUR2, IZUMO3, PABPC5, FMO3, HELT, OLFML3, TOMM40, TSPAN33, TGFB1I1, PPARG, MAP2K7, TNFAIP3, IL22RA2, THEM4,
ERC2, PCDHGC4, VAPB, GNG12, SALL4, OR13G1, IGSF6, MYH1, GUCY2D, TMEM39A, POGLUT1, GARIN1B, F9, TBX19, MSX2, RNF180, ZNF585A, SORBS2, OR8B3, ITM2B, OR2T11, PRKG2, CHD1L, HMSD, COLEC10,
PDE6H, POU2F1, RMDN2, OR4M2B, FBXO45, ACTL7A, NEBL, SLC35G1, CYP7A1, FKBP14, HTN3, AP5M1, TMEM126A, MTR, MED23, MS4A4E, ENPP3, OR51M1, BPIFB6, EI24, SUCO, ATP11C, OR52K1, GIMAP1, MRPS33,
GIMAP1-GIMAP5, KRABD5, STIM1, OR8A1, TLE4, ACSM4, ADCY6, KLHDC2, MORN5, CCZ1B, ZNF107, CUTC, ABCC9, OPN3, BEST3, SMIM30, SRBD1, PRIMPOL, ALDH1A3, ZNF880, OR11H1, OR11H12, TASOR2, KRTAP15-1, THADA,
PALMD, HLA-DMB, C8B, MPG, TOR1AIP1, DEFB110, MTFP1, TRPC1, ERCC1, OR8J3, HLA-B, IPO5, POSTN, OR8I2, ERCC4, DAPK1, DCLRE1B, ABCA4, DUXA, IAH1, NUSAP1, GASK1A, OR8U3, SLC43A3, TMEM72,
UQCC3, ZNF396, CLEC12B, OAZ3, ENSA, MRPL9, SERPINA7, ITPRID1, DNPEP, SLC40A1, ATF6, SLC48A1, NR3C1, MSRB3, YY2, NBPF19, SLMAP, GLB1L3, NCAM1, FAM229B, KIF6, KCNIP1, H2BN1, EFCAB11, AAR2,
CTAGE15, OR5AC2, TRAF1, BPIFC, DHDH, DAOA, PARVB, FUT5, PCDHGA5, ABLIM3, CAPZA2, MARCKS, DEFB103A, H2BC11, DEFB105B, PCDHGB7, SULT1C3, CREBRF, ZNF705B, FRG2C, H2BK1, WDCP, RNF139, NEK1, MAEA,
TCAF1, ZNF595, OR52N4, OR2T10, LMBRD1, OR13C4, FLACC1, SLC38A11, SMCO1, DFFA, ACSM1, ZNF410, TMPO, PIH1D2, COL4A2, CRYGS, OR10A3, OR2T35, TRIM23, OR4F6, IL9, CYP2C8, ERMARD, DDX46, DYNLT2,
MUC20, TAS2R3, KLHL10, KIAA1586, CLEC1B, LRRC74A, ANGEL1, PNPLA8, SLC4A1AP, OR5H15, DNAJB13, PLEKHM3, ARPP21, INPPL1, GPHN, ABRACL, TRIM40, DEFB108B, TMEM139, OR5D13, FDCSP, SCN3B, ATF3, SCHIP1, KRT32,
ZNF672, SMC4, ZNF484, VLDLR, PKP2, PRKCH, ABCA9, ZNF302, HTR4, IL17F, GALK2, BSPRY, KRT25, SCGB2B2, SEC23B, HOXC12, CHRM5, ETF1, FAM171B, ARK2C, GLRA2, AKR1C4, GAPT, ROCK2, CLRN1,
PIN4, GALNT18, SCARB2, GPR52, SEMG1, XTBD1, LRRC61, NME4, PSKH2, SAYSD1, RNF133, BAZ1A, OR9Q2, ERMN, GOLGA8Q, OR4C45, BMP4, ABCA8, RGPD2, PANX3, GAREM1, SHROOM3, PLXNC1, RSPH4A, KRTAP2-2,
PCDH10, RBMX, CRLS1, RIPOR3, GLTPD2, ZNF554, TMPRSS11E, PKD2L2, CSRP3, INPP1, KCTD20, GAR1, PXT1, IFT80, CMTR2, PIGT, B4GALT3, ALKAL2, IQCB1, ZNF2, FOXO4, ZNF235, MIURF, ASXL3, OR2M2,
TSLIG3B, VNN1, RAD52, USP43, MOCS2, RBMXL2, NDUFAF5, EYA4, ASPSCR1, EQTN, ZNF770, NPIPB8, PCNX1, SLC35F4, RPTN, AFF1, PPFIBP1, UQCRHL, SLITRK5, MCM3AP, TDRD15, RGS21, GZMH, OR6C2, ARHGAP15,
BORCS7, RPS6KB1, TUBD1, DEFB109B, GLMN, MS4A3, OCIAD1, KCNU1, CMTR1, IFT88, NEU2, SLC35G2, CLEC9A, MED17, HAND2, SH2D3C, TLR4, PLG, GALNTL6, MGP, TEAD1, NUDCD1, MON1B, VDAC2, PPP1R12B,
ARHGAP11B, PCDHB15, SULT1B1, PLXNA4, THSD4, PRPF38B, POLG2, INTS6L, FSTL5, EIF4H, IL33, BLK, GLYAT, DCBLD1, GMNN, IFNE, ADAP2, TEFM, MLPH, OR2M3, ADH6, CERKL, RBM27, RFTN2, PPIG,
OR13D1, SIDT1, ANKDD1B, CT47C1, OR9A2, DYTN, UBASH3B, TTC8, OCSTAMP, BRMS1L, TAS2R8, PHF24, SLC18A1, PLS3, EPC1, CDC37L1, KCTD3, CSTL1, NAPG, CDK5RAP3, CD1E, CNGA3, UBAP1L, LRRC52, ARL14EP,
OR4X1, FOXR2, CACFD1, FUT1, RRAS, FGF21, APOBEC3C, OR2I1, GRM3, COX16, SYNJ2BP-COX16, OR4A5, HBE1, DEFB113, BAG4, LMO7, LSM1, PPARD, NYAP2, SLC22A10, PLCXD3, OR51B5, GTF2E1, CCDC66, HBG2,
RTF2, GARIN1A, DKK1, CD83, MYO1A, P2RY1, LRIT3, OR5M3, OR2T8, CARD18, RALGAPB, SLF1, GALNT3, HTR2B, PCGF1, LRRC28, RDM1, UBA5, KCTD5, SPATA31G1, RFPL1, OR5M11, SNAI2, RAB43, DTX4,
TAFA2, RABL3, EXOSC8, KRTAP4-5, PPP2R3A, TP53RK, DEFB118, NR1H4, ZNF577, ITGB5, HOPX, METAP2, FKBP7, SKAP2, RAB14, OR51E1, ZNF546, MYRFL, KL, RAB33B, CALD1, LPA, RUNX1T1, IL17B, KRTAP4-3,
ATP2A2, RPS6KA6, SLC22A8, SS18L2, PI3, SMAD9, OR5W2, PTPMT1, OVCH2, PBOV1, OR51F1, ATG10, LGALS9C, EXD2, TCEANC2, SEC24D, OR5A2, UBXN4, ARHGAP24, CFAP65, HIF1AN, SLC2A2, OR52N1, CHAF1A, PHEX,
SSBP1, FYB1, AMER3, SOX4, IFNA21, ARL9, SLCO2B1, MS4A2, DAPK2, KERA, NLRP4, NLRP11, NF2, GAS2, ARL14EPL, DRC8, DCT, RIT2, POLR3G, RAB3C, GOLGA8B, CEP70, CEP41, OR1L3, ZBTB9,
RHOH, HTATIP2, SLC14A2, RPA3, FER, GSTO1, PCDHGA11, KITLG, HOXC4, SHLD2, XIRP2, IL33R, IL18R1, HTR2A, FAM131A, GET1, SSR3, ZNF212, FUT9, MEST, CRY2, RBBP6, GDA, PRRG2, RPL22L1,
PCDHGC3, PLAC1, SHPRH, CFAP206, ANTXRL, CFH, FBXO40, MAGEA8, TRMT11, PLCL2, PCED1B, STK31, PPP4R4, MRPL19, FEZF2, UGT3A1, MTLN, GC, ZNF737, UGT1A4, LY86, OR6C3, ZNF892, KRTAP22-2, PAG1,
INVS, CXCL13, AOX1, MED27, FSIP1, SMIM19, TTPAL, TNIP3, SP140, SYNGR1, ACRV1, SPAM1, APPL1, CASP4, OR6K6, RTRAF, LINC02610, HIGD2B, ARMCX1, BBS4, OR2T1, SEPTIN2, LRRC49, GNRH2, KMO,
GP2, LRRC19, BCAS3, CACNA1C, EXOSC3, PATE2, DIMT1, MNS1, ZBTB40, IPO11, RUFY1, TBXAS1, HRH4, ZNF22, RAP1A, XCL1, RASSF8, TRIM77, PPP1R16B, ASIC1, PCYOX1L, NSMCE1, RPS26, HHAT, ORMDL3,
GPR156, OR6T1, OR52P1, INSL5, SLC25A38, FAM110A, MYH8, TRIM51G, MRPS17, SULF1, MMP2, PNLIPRP1, GDI2, OR4B1, ZKSCAN2, QSER1, KHDC1L, PCYOX1, CYRIA, SLC22A24, STXBP5L, USH2A, CLVS2, PCDHB16, NOCT,
XKR9, LDHB, LACTB2, CD2AP, MRPL54, CRISP3, OR51G2, UGT1A5, CCDC196, CCDC7, IL5, NECTIN3, OR4A15, OR6C74, LYZL1, SGTA, ATP6V1G3, FMNL1-AS1, KRTAP4-11, PLEKHF2, OR14C36, NABP1, AP1M1, OR8G1, DCN,
HYDIN, ERLN, IFT22, JAGN1, LSM6, CASP7, CDK10, TMEM244, CCL18, GEMIN8, SGMS2, STIM2, OR3A3, TRIM26, HOXB5, MED29, PRR16, PAF1, CPLANE1, OR5D14, IDNK, HEPH, TRAK2, UFL1, SUPT16H,
GATM, AFG2B, C1D, KRTAP19-5, KNSTRN, MYCN, FGA, HSD17B6, OARD1, UBAP2L, MYOZ2, CCDC198, RORA, OR5K1, TDG, ADRA1B, UQCC6, DLEC1, TRIM50, CNKSR2, CEP78, CLCA1, TMEM39B, OR1L6, CCDC141,
CYB5R2, RGS22, SFRP4, GTF2H2C, GRPR, PTN, OR6N1, SERPINB6, KRTAP13-1, GLRA3, NOAZFP, KDM3A, SACS, FRK, TEX12, TPGS1, ANKS1A, TAF11, STAT2, ZNF451, GALM, CLDN18, KRT35, PBLD, SERPINB10,
EMC1, MOCS1, OR13H1, LSM12, GPC6, FCRL4, VPS53, TLR8, THAP6, FBXO25, CPB1, PLA1A, CDH19, MRPS18A, EXOC4, SSTR1, TMOD1, FMC1-LUC7L2, RO60, LDB2, PCBP2, NSRP1, GRIN2B, AGAP4, PPID,
SACK1F, TAS2R40, EFR3A, HEY1, NREP, DCLK2, GOLT1B, RECQL, UGT1A1, SPINK5, ZNF852, PRDM7, TTR, PNLIPRP3, FOXG1, MAPK4, LYRM1, ERI2, SYT4, TYR, SUN3, TBP, HLF, ABCB7, UPRT,
H2AC4, SLC35F1, TDRKH, GABRP, PPP1R42, ISCU, AMBN, MAGT1, BDH1, SLC23A1, ARSG, TRIM64C, DRD3, UVRAG, UBR1, CHD6, PRL, VN1R1, KCNA10, C4BPA, PPDPFL, MRPL50, ANKRD22, IGFL2, CD46,
CABCOCO1, SEC22A, CHRNB1, MFF, ZNF280A, MACROH2A2, ZNF718, NTPCR, F13B, MFAP5, WIPF2, PCDHGA6, HSBP1, FABP12, KIF20B, TNKS2, USO1, COL19A1, ZNF766, SLC35A1, APOL3, TBK1, MAP9, NUP214, SZT2,
MED8, SLC22A7, KRTAP3-2, CYP4B1, NAIP, MTX2, IL1RAPL2, SPATS2, IL21, FAM153A, FAM47B, RUBCNL, CETN3, CLN5, EMCN, NOXRED1, RAB6C, RFC3, OR4C46, STEAP1B, SUDS3, RAB7A, EPCIP, XCL2, FGF5,
UPK1B, WWP1, LRRC17, KCNH8, USP20, RPL36, GTF3C6, ODAM, SETD1B, RTL8C, DLGAP5, HAPLN1, MROH9, TMEM45A, PIGG, ZNF721, SLCO1B3-SLCO1B7, SCYGR10, TAAR1, SMARCA2, TUBGCP4, GNG2, STK35, CEP290, GPR158,
PCDHB10, ARMC10, NPIPB3, NPIPB4, NLRP1, MANEA, GPR21, PDGFRL, SLC1A3, NPY, ST6GALNAC5, TSHB, KDM8, MAN2A2, TRAF3IP3, B3GNT6, FAM43B, FMOD, AOC2, GPRC5C, DZIP3, KHDRBS2, SLC35A3, PSMB2, DEFB4B,
PTPRZ1, TMEM14B, KRTAP21-1, PRPS1L1, SLC22A9, ZCCHC17, LMOD2, NAALADL2, OR5T2, SNRNP40, CSTF2, SPINK6, ZNF84, ZDHHC23, PELI2, CNOT12, TFAP2B, TRPC6, PLEKHB2, STK11IP, CYP1B1, NLN, KAT14, ITCH, NUP107,
OR8J2, PLCL1, SMR3B, TAS2R50, CLRN3, SLC27A2, LIX1L, OR2A25, SOAT1, SCML4, INO80C, PCDHA1, CARD6, PRPF18, TAF1B, TRAT1, OLFML1, PDCD2, IFI27L2, PEDS1, OTP, P2RX3, TBC1D8B, MEI4, ZFP30,
KRTAP4-4, UGT2A2, SUMF1, HEMK2, ZNF674, WASF2, FER1L6, MSANTD3, SNRNP70, MPP7, RAB18, NUP155, SWT1, ADPRM, EPB41L1, CUL1, NRXN1, ROBO2, ANKAR, BRPF3, ADH1A, ZNF217, KLRC4, MMRN1

Link: https://ncbi.nlm.nih.gov/gene/11023
